Organism: Homo sapiens
Source: Harmonizome dataset DrugBank Drug Targets
Set type: drug
Association: protein-drug associations by manual literature curation
Measurement: association by literature curation

Genes (10):
CYP2B6, CYP2C9, CYP2D6, ABCB1, CYP1A2, ALB, SLC6A4, CYP3A5, ORM1, CYP2C19

Gene list: Fluoxetine
A aromatic ether consisting of 4-trifluoromethylphenol substituted on oxygen by a 3-(methylamino)-1-phenylpropyl group. (Chemical Entities of Biological Interest Ontology, CHEBI_5118)
Link: http://www.drugbank.ca/drugs/DB00472
